GO0045822 negative regulation of heart contraction
Mus musculus, miEAA, miRWalk GO mature

microRNAs (15):
mmu-let-7b-5p mmu-miR-149-5p mmu-miR-15a-5p mmu-miR-19b-3p mmu-miR-205-5p mmu-miR-24-3p mmu-miR-26a-5p mmu-miR-301b-3p mmu-miR-30e-5p mmu-miR-324-3p mmu-miR-362-5p mmu-miR-375-3p mmu-miR-425-5p mmu-miR-541-5p mmu-miR-9-5p
